# Foot Injuries

Organism: Homo sapiens
Source: Rat Genome Database disease ontology annotations
Evidence codes: ISO sequence orthology

General or unspecified injuries involving the foot.

Genes annotated directly (1):
- IL6 (interleukin 6): ISO PMID:18988309

Identifier: DOID:9002096
Synonyms: Foot Injury; Turf Toe; Turf Toes
Parent terms: is a Leg Injuries
